Organism: Homo sapiens
Source: Alliance of Genome Resources disease annotations
Evidence codes: IAGP association of genotype and phenotype

Associated genes (1):
- CNPY3 (canopy FGF signaling regulator 3): implicated, IAGP

Disease: developmental and epileptic encephalopathy 60
A developmental and epileptic encephalopathy characterized by onset of infantile spasms, seizures, or myoclonus in the first months of life, hypsarrhythmia on EEG, and severe global developmental delay that has material basis in homozygous or compound heterozygous mutation in the CNPY3 gene on chromosome 6p.
Identifier: DOID:0080432
Synonyms: DEE60; early infantile epileptic encephalopathy 60; EIEE60
Parent terms: is a early infantile epileptic encephalopathy; is a autosomal recessive disease; is a developmental and epileptic encephalopathy
